# Endothelial progenitor cell, Peripheral blood, Gastric Cancer

Organism: Homo sapiens
Source: CellMarker 2.0
Tissue: Peripheral blood
Condition: Gastric Cancer

Marker genes (4):
- CD34 (CD34 molecule): experiment (PMID 29391882)
- PTPRC (protein tyrosine phosphatase receptor type C): reported as CD45; experiment (PMID 29391882)
- PECAM1 (platelet and endothelial cell adhesion molecule 1): reported as CD31; experiment (PMID 29391882)
- PROM1 (prominin 1): reported as CD133; experiment (PMID 29391882)

Cell Ontology: CL:0002619
Papers: Roles of circulating endothelial progenitor cells and endothelial cells in gastric carcinoma. Oncology letters 2018 (PMID 29391882)
